microRNA set: OLFM1
Species: Homo sapiens
Database: miEAA, NPInter mature

microRNAs (17):
- hsa-miR-1206
- hsa-miR-1244
- hsa-miR-132-3p
- hsa-miR-139-3p
- hsa-miR-146a-3p
- hsa-miR-146b-3p
- hsa-miR-193a-3p
- hsa-miR-193b-3p
- hsa-miR-194-3p
- hsa-miR-212-3p
- hsa-miR-3157-5p
- hsa-miR-3160-3p
- hsa-miR-4317
- hsa-miR-513a-3p
- hsa-miR-548s
- hsa-miR-567
- hsa-miR-616-3p
